Organism: Mus musculus
Source: miEAA, GO Annotations indirect mature

microRNAs (147):
mmu-miR-126a-5p, mmu-miR-7b-5p, mmu-miR-1983, mmu-miR-181a-5p, mmu-miR-470-5p, mmu-miR-17-5p, mmu-miR-10b-5p, mmu-miR-15a-5p, mmu-miR-466q, mmu-miR-490-3p, mmu-miR-3065-5p, mmu-miR-5116, mmu-miR-467h, mmu-miR-27a-3p, mmu-miR-328-3p, mmu-miR-669h-3p, mmu-miR-546, mmu-miR-669c-3p, mmu-miR-375-3p, mmu-miR-106a-5p, mmu-miR-758-3p, mmu-miR-3085-3p, mmu-miR-675-3p, mmu-miR-122-5p, mmu-miR-296-3p,
mmu-miR-5114, mmu-miR-143-5p, mmu-miR-410-3p, mmu-miR-669m-3p, mmu-miR-23b-3p, mmu-miR-3473c, mmu-miR-133a-5p, mmu-miR-223-3p, mmu-miR-27a-5p, mmu-miR-466p-5p, mmu-miR-495-3p, mmu-miR-466l-5p, mmu-miR-125b-5p, mmu-miR-463-3p, mmu-miR-669j, mmu-let-7b-5p, mmu-miR-33-5p, mmu-miR-132-3p, mmu-miR-150-5p, mmu-miR-669k-3p, mmu-miR-882, mmu-miR-1187, mmu-miR-30e-5p, mmu-miR-466i-3p, mmu-miR-21a-5p,
mmu-miR-126a-3p, mmu-miR-297a-5p, mmu-miR-297b-5p, mmu-miR-193b-3p, mmu-miR-1958, mmu-miR-615-5p, mmu-miR-467f, mmu-miR-412-3p, mmu-miR-134-5p, mmu-miR-2183, mmu-miR-466c-3p, mmu-miR-139-5p, mmu-miR-466k, mmu-miR-466i-5p, mmu-miR-129-5p, mmu-miR-10a-5p, mmu-miR-329-3p, mmu-miR-362-5p, mmu-miR-345-3p, mmu-miR-344d-3p, mmu-miR-221-3p, mmu-let-7a-5p, mmu-miR-106b-5p, mmu-miR-301b-3p, mmu-miR-185-5p,
mmu-miR-200c-3p, mmu-miR-3064-5p, mmu-miR-742-3p, mmu-miR-3087-3p, mmu-miR-93-5p, mmu-miR-343, mmu-miR-466n-3p, mmu-miR-3089-5p, mmu-miR-669b-5p, mmu-miR-344e-3p, mmu-miR-297c-5p, mmu-miR-448-3p, mmu-miR-3473a, mmu-miR-296-5p, mmu-miR-124-5p, mmu-miR-31-5p, mmu-miR-26a-5p, mmu-miR-3059-5p, mmu-miR-493-3p, mmu-miR-466d-5p, mmu-miR-1198-5p, mmu-miR-34b-5p, mmu-miR-466f-3p, mmu-miR-376b-3p, mmu-miR-3470b,
mmu-miR-155-5p, mmu-miR-669f-3p, mmu-miR-709, mmu-miR-1943-5p, mmu-miR-24-3p, mmu-miR-3076-5p, mmu-miR-125a-5p, mmu-miR-511-3p, mmu-miR-335-3p, mmu-miR-5133, mmu-miR-324-3p, mmu-miR-466p-3p, mmu-miR-196a-5p, mmu-miR-494-3p, mmu-miR-202-5p, mmu-miR-133a-3p, mmu-miR-1192, mmu-miR-138-5p, mmu-miR-669i, mmu-miR-467e-5p, mmu-miR-7a-5p, mmu-miR-29b-1-5p, mmu-miR-340-5p, mmu-miR-466a-5p, mmu-miR-145a-5p,
mmu-miR-146a-5p, mmu-miR-210-3p, mmu-miR-466b-3p, mmu-miR-9-5p, mmu-miR-503-5p, mmu-miR-703, mmu-miR-466e-5p, mmu-miR-3475-3p, mmu-miR-202-3p, mmu-miR-224-5p, mmu-let-7c-5p, mmu-miR-686, mmu-miR-124-3p, mmu-miR-3078-5p, mmu-miR-149-5p, mmu-miR-222-3p, mmu-miR-425-5p, mmu-miR-20a-5p, mmu-miR-1a-3p, mmu-miR-29b-3p, mmu-miR-712-5p, mmu-miR-362-3p

microRNA set: somatic stem cell population maintenance (GO:0035019)
